Organism: Mus musculus
Source: miEAA, NPInter mature

microRNAs (23):
- mmu-miR-103-3p
- mmu-miR-495-3p
- mmu-miR-186-5p
- mmu-miR-1961
- mmu-miR-183-5p
- mmu-miR-7220-3p
- mmu-miR-7b-5p
- mmu-miR-107-3p
- mmu-miR-411-3p
- mmu-miR-196a-5p
- mmu-miR-135b-5p
- mmu-miR-29b-3p
- mmu-miR-340-5p
- mmu-miR-196b-5p
- mmu-miR-299a-5p
- mmu-miR-1193-3p
- mmu-miR-98-5p
- mmu-miR-376c-3p
- mmu-miR-379-5p
- mmu-miR-1192
- mmu-miR-135a-5p
- mmu-miR-7a-5p
- mmu-miR-29c-3p

microRNA set: NONMMUG015379
